Organism: Homo sapiens
Source: DisGeNET, all sources
Class: Disease or Syndrome

Score below 0.1, mostly text-mined (14):
F2, ANXA1, APLP2, APOE, SERPINC1, CFB, F5, IL6, MTHFR, PAEP, SERPINE1, PLIN1, PROS1, TNFSF4

Disease: Cerebral arterial thrombosis
UMLS: C0795687
